Organism: Homo sapiens
Source: GTRD 20.06 (part 5 of 16)
Method: at least one ChIP-seq meta-cluster of the factor in the promoter, -1000 to +100 bp from the transcription start site

Bound genes, continued:
SMNDC1, ENSG00000232298, SBF1, ENSG00000258955, CCNE2, MIR5739, ENSG00000250529, LL0XNC01-250H12.3, AC010105.1, BEAN1-AS1, HISLA, TRAJ4, MTCYBP11, ENSG00000254223, DPY19L2, LRFN3, ZBTB7B, CNKSR1, MIR4322, ENSG00000246100, DMBT1, RPL32P3, ENSG00000229104, C17orf107, PMFBP1,
HSD17B11, RPL23AP16, AC022405.1, ENSG00000231795, CRYBG2, FNTB, RNU7-2P, SOD1, AC006305.1, PTPMT1, LYRM9, COL1A2, AC126177.3, RNU6-506P, AC079070.1, ENSG00000229694, TUBB1, RHOG, ENSG00000232412, AC073655.2, AC004854.2, NR3C1, GTF3C1, KIF1B, CALM3,
ENSG00000280138, RNA5SP373, UPF2, LINC02101, SYNGR1, SASH1, RBP5, KBTBD2, HDGFL1, PKHD1-AS1, SLC7A15P, GBA2, RNU4-20P, PIP5KL1, TSKU-AS1, LYPD1, PUS7, ZNF865, OR5B12, ENSG00000229017, TNPO1, TLL2, C11orf98, MIR367, TRBV12-1,
LINC02465, ENSG00000234625, NIFK, ENSG00000283253, RSBN1L, BBLN, GMEB2, ENSG00000217824, TOB1, NELFA, AL117336.1, LOC124902629, AC012358.1, ENSG00000230427, SDHAF1, METTL24, ENSG00000229918, MRAP, SESTD1, LOC339966, BEND7, ACAT2, SMIM17, RBM19, ENSG00000253445,
AC108673.3, ARHGEF25, SNAP47, AL161669.3, GOLGA2P5, PI4K2B, ENSG00000227004, ENSG00000236107, SLCO1C1, LOC100420386, ACACA, MRPS33, CIMIP2B, LOC102723324, FAM41C, TSPAN4, STOML3, MIR6738, EDEM2, TOX, C19orf85, LOC100421028, AC006205.1, ENSG00000253543, GUSBP2,
AC012186.2, KDM5C, ENSG00000251445, ATRNL1, LINC02541, AC012640.3, ENSG00000253047, BUB1, AC087741.1, ENSG00000228601, ENSG00000256350, MT-ND4, ENSG00000259589, FBN3, NPM1P38, ENSG00000261423, ENOPH1, UHMK1, ENSG00000269837, ENSG00000226432, LOC100422493, BBS7-DT, CEPT1, AP000753.1, MARCHF10,
CDC20P1, AC114781.2, ENSG00000228348, SNORD116-22, ZIC3, RNU6-1079P, ENSG00000232208, MAPK8IP1, ACOT8, DLEU2, LOC107986822, AC040174.1, ALG5, PELO, AL731577.1, TEDC2, AC022447.2, ZNF750, C2, MTDH, AC093523.1, S100Z, AC016252.1, AOX1, TMEM164,
TTI2, SNX25, SCUBE2, AL513320.1, ENSG00000272455, ENSG00000205464, CATSPERQ, FANCB, ATP2C1, RPS21P5, AL356966.1, ENSG00000249378, PDGFRA, C19orf25, SMIM26, TRBJ2-7, NPFFR1, AC026954.3, ENSG00000213073, TMED1, WNT9A, IGHV3-79, CD9, AC009975.2, ZNF462,
UNC13C, ENSG00000253236, RNU6-813P, LOC100271832, LIMCH1, AL390760.1, ENSG00000260812, RELT, RBM33-DT, GABRG3, ARL6IP1, PSMC1P10, LOC100422013, FLRT2-AS1, ENSG00000228195, AIFM2, MIR211, ENSG00000225693, TIPIN, RBBP8-AS1, KLRD1, ENSG00000223433, TIGD3, HMGN3-AS1, CRISP2,
CLHC1, STARD9, DDX20, PLA2G2E, TTPA, GBF1, RN7SKP158, LOC124904666, SRXN1, ENSG00000277188, CRLF2, BSCL2, RNU6-411P, ENSG00000272273, ENSG00000266086, ZNF282, INA, HYAL1, RAD51C, MUTYH, CAPN2, AC013391.2, MIR548P, GLB1L, AC037459.3,
PERM1, AP003501.1, ADGB, PRKY, CNPY3, AD000671.3, ENSG00000231534, OBI1-AS1, AC079949.2, AC124784.1, PPIH, BANF1, HOOK1, CRTAP, CNOT9, DPPA2, BACE2, ZNF470, ENSG00000144455, SAMM50, RPL7AP81, KCNQ1OT1, LINC02945, ENSG00000267162, SLC6A20,
AC120042.1, ENSG00000279725, AL357093.1, LOC101929269, FAM209A, PHACTR2-AS1, ENSG00000232873, RNU1-78P, CCDC7, NACAP5, ENSG00000270708, FTSJ3, ENSG00000224666, LOC105370654, CD8B2, RUMY1, ENSG00000229299, ENSG00000263585, CEACAM21, HNRNPCP8, CEP19, RN7SL237P, RNU7-51P, RPL32P7, TTPAL,
ZNF287, MIR620, RNU4-38P, CPXM1, AP1G1, TEX36-AS1, GRK5, TEX14, SNCG, RNU1-123P, LRRC2, AC005696.2, ENSG00000279482, ZNF74, KLHL35, MAP1S, FOXF2-DT, ENSG00000224318, PGAP3, ARR3, ARHGAP36, IGLVI-63, YWHAEP7, BBS1, ENSG00000277611,
ZFYVE26, ENSG00000224418, SUGT1-DT, HPSE2, PCP4, TAF1L, RN7SL652P, WDR53, RNU6-1018P, ENSG00000238324, AC025575.2, ENSG00000277426, ATXN1, MIR4450, LOC105370455, RN7SL745P, LZTFL1, MIR1250, ENSG00000229671, ENSG00000257875, RN7SL575P, ENSG00000235563, ZNF439, MIR4317, BTBD1,
ENSG00000241975, DGKE, ENSG00000235463, ZKSCAN5, SLC38A2, RNY3P12, TULP4, TSPAN18, EFNA2, LOC100421985, ENSG00000196114, ENSG00000254454, ENSG00000280046, LRRC8C-DT, ZNF326, MORF4L1, CKLF-CMTM1, OPN5, AL138749.1, MIR662, TMEM160, ENSG00000240875, ENSG00000261574, ANGPTL5, HSPA8P3,
H2BP8, AL021707.5, GAMT, AC064836.2, GALNS, EDN1, DUSP1, PSME2P5, ENSG00000279034, LOC100418885, AC010525.1, MIR4754, FNDC7, AC113194.1, ENSG00000221406, RNU6-915P, ENSG00000279756, LINC00926, GGA2, SNRPE, RNASEK, ENSG00000280257, LIMK2, RAP1B, ENSG00000256632,
AL022328.3, REXO5, AC069234.5, ENSG00000235101, TPRKB, FBXO24, SGIP1, SNORA24B, AC102953.2, ENSG00000230154, ARNT2, ASIC2, STAP1, CBLN1, RNU7-161P, ENSG00000263934, SNORA25B, ENSG00000280890, PSMC1P11, ENSG00000277968, LINC01447, ODF2L, GPR75, ENSG00000279673, RNU6-561P,
TMOD1, SMTN, RNU7-188P, ATP5MGL, MIR6075, AC106782.5, CFAP45, ENSG00000271421, SPTLC1, AL611929.1, ENSG00000280369, GTF3AP2, LINC01402, LOC100422398, AC083836.1, RPL31P28, HDAC11-AS1, PDLIM1, NDC1, RNPEP, PAWR, EIF4G1, PRTFDC1, AC096736.1, ENSG00000156273,
LINC00200, LINC01289, ENSG00000279264, NCBP2L, ENSG00000260247, GPAT3, H2AZ2, ENSG00000231884, HMGN1P15, LINC00501, SNORA74C-1, SNX9-AS1, NPW, AL079304.1, ENSG00000261496, GCHFR, ENSG00000257225, TKTL2, COMMD3-BMI1, RRS1, CAMTA1, AP000873.3, ATP10B, APOBEC3B, ENSG00000259433,
GAL3ST4, WASHC3, DLX5, CNOT6, NKAP, PDE9A, ATP6V0C, SH2D3A, ENSG00000215286, RFPL1, PSMC5, AHSA2P, MTND3P17, CCDC85B, AP001021.2, RELL2, LAMP5, LIMS2, STX4, AC008764.2, RNU7-182P, RNA5SP159, NUS1, SEPTIN14, MAS1,
TSPAN5, GRHL2-DT, RNA5SP74, MUSK, MROH5, ENSG00000215368, TRBV25-1, SPSB3, MIAT, RPL18P5, ENSG00000231762, DRC1, PCDHGB5, ENSG00000255144, RPS20P23, PSG8, HERC2P2, UGCG, ENSG00000265818, RNU6-223P, ENSG00000226745, LRRIQ1, HNRNPA0, PANX3, ENSG00000251312,
AP001062.3, AC106872.9, LOC105370532, ENSG00000216687, DLG4, TMEM59L, AC012038.1, ENSG00000266441, RNU4-69P, AC093788.1, ENSG00000232912, RCC2-AS1, ENSG00000203414, AC015468.3, H2AC14, SPATA13, RPL5P14, RPL7AP60, CMTR2, RPS6P9, LOC105372132, DGCR2, BTF3P14, LINC01255, CCNL1,
GSC, PXMP2, OR9G1, ENSG00000280158, BCAS2, IFT70B, CPSF4L, SPTAN1, CRYGEP, LOC124903567, SHANK1, AL121917.2, DIRAS1, RNU6-953P, ARHGAP44-AS1, RNU6-216P, ZNF652-AS1, MIR1470, STEAP1B-AS1, ATP5MC3, AC087276.1, AC011586.1, AL035252.3, C18orf15, CHGB,
CEP44, ENSG00000173366, AC010632.1, MIR6828, ARL6, CDC25A, AC093864.1, LMF1, MICOS10-DT, MRPS22, DNAJC7, AC099550.1, MUC6, TADA1, AC007159.1, ATMINP1, DSCAM, KLKP1, ASPNAT, ARRDC5, ATP1A2, RPL21P122, MIR603, AC106873.1, ENSG00000224467,
HDAC11, ENSG00000224195, ENSG00000275419, RNU6-984P, MTERF2, TOX2, SCD, LRRC4, ATP5MF, NAB1, CNN2, GAPDHP22, SYNGAP1, RPL37P12, MIR503, COLEC11, ENSG00000270500, FAM131B-AS2, AC078842.1, NECTIN4, GJA3, NCF4, RN7SL762P, ENSG00000268061, SS18,
ENSG00000244480, FIGLA, ENSG00000231167, LOC105373496, MOB1B, SCAMP4, MIR5588, SLC46A3, CISH, ENSG00000279635, ENSG00000233549, RBM45, GRAMD4, MIR4679-2, SENP7, MIR4327, ENSG00000273750, AL713866.1, ENSG00000236248, LOC100419356, AC020978.4, AC007655.1, RPL21P76, ENSG00000261868, EBAG9,
ENSG00000258107, MROH7, LINC01513, TRAJ17, RPS12P9, AC096947.1, AL031775.2, AC108868.2, OXCT2P1, TRIM38, PODNL1, FLVCR2, ARL2, ALG10B, ADRB1, RABGAP1, AC073127.1, RBM33, AC016949.1, TSR1, ENSG00000239552, IGSF3, LCE1F, USP9X, DTX2P1-UPK3BP1-PMS2P11,
ENSG00000279004, ENSG00000278543, SALL4, ANKRD34A, LOC124900203, ATP23, XKR8, LINC01739, ABCA10, TTC32, TMEM86B, ZNF564, LINC00680, PRKACA, ARNT2-DT, KIR3DL2, CHN2, APOC3, MRPL50, CEP20, LIAS, C2orf92, GHRHR, HMOX1, RNU6-311P,
RNU6-1301P, SHTN1, RPL23AP23, RN7SL568P, RNU6-362P, ENSG00000250222, LOC101927557, AC092813.2, BPIFA1, LOC112268270, GANAB, RNU6-769P, ENSG00000258854, AC010745.4, ZRANB2, MTND4LP30, VAPA, INPP1, ENSG00000239293, COCH-AS1, ENSG00000283196, CHSY3, AC079336.3, SCN4B, ENSG00000273171,
AC009088.1, PRPS1L1, ENSG00000197582, LRRC32, ENSG00000280671, AVPR2, BOLA1, WHR1, FURIN, TIMM17B, hsa-mir-1253, LOC100422225, HMGN1P33, THRAP3, ALDH1L1, ENSG00000277035, RNU6-559P, AC055822.1, LINC02583, Z99572.1, ENSG00000237831, XRCC2, ABCB4, RNA5SP73, RPL12P45,
RN7SKP37, ENSG00000260493, ENSG00000241030, AP001372.1, RN7SL741P, ENSG00000125695, ENSG00000250247, GATA4, ENSG00000225652, LOC102724019, XPNPEP1, PTPN7, BRD7P7, MIR8067, AC069234.1, RWDD1, ENSG00000248293, AREL1, BNIP3P19, CLVS2, AC013726.1, IRS1, NUMA1-AS1, BACC1, ENSG00000228437,
AL137078.1, HPS4, DDI1, RPL21P45, SIM1, SHOC2, LOC100422441, KCNE3, LARP1BP1, MACO1, ABCA2, GOLGA7B, ENSG00000228507, AC012464.3, CFAP58-DT, KRIT1, MTND4P15, LPIN3, MPIG6B, AC027117.1, LOC124900577, DUX4L19, PLXND1, MIR584, L2HGDH,
MEGF10, TCOF1, RNU7-45P, ENSG00000224806, ENSG00000240477, KRT18P44, LOC124907760, ZNF66, AC069213.1, UBAC2, AADACL2, RNA5SP440, TLN2, CELF2, MASP1, LOC102546299, ARMC12, ENSG00000257331, LINC01503, ENSG00000283294, NAXEP1, AC106895.1, KCNE5, RPS3P4, BRK1,
RN7SKP40, AC020611.2, TFAP2C, AC107373.2, ENSG00000256843, DYNLT5, ADAMTSL1, MIR591, RNU5E-3P, SLC26A4, LOC102724637, WDR11-DT, ENSG00000270705, NPDC1, AC140118.1, AC116003.3, EXOC5, MIR1294, ENSG00000213368, DPYD-AS2, FBLL1, ENSG00000259763, KIF23, UQCRFS1-DT, CCPG1,
RNF41, WDR81, TMEM37, CPEB2-DT, ENSG00000283310, UBAP2L, GTF2F2P2, AL589765.4, AC073321.1, ENSG00000280037, AL358176.4, ENSG00000237849, IDI2, ARHGEF9, ENSG00000279056, ENSG00000270710, SAT1-DT, POLR2J2, AP000915.2, ENSG00000232454, RNU6-998P, SFR1, PGM2, AC090519.2, CFAP65,
ENSG00000279354, ENSG00000243721, LETR1, RPL5P11, ENSG00000240373, AC013394.1, ENSG00000279808, PHF2, AL590822.1, CFAP53P1, PAIP2B, CTAGE7P, MIR6825, SRF, ENSG00000280035, ENSG00000271378, ENSG00000252473, ITGA2-AS1, LRRC37A11P, ENSG00000225864, AC087164.1, SSBP1, LHX1, RPL35P10, SNORA84,
ERVK3-1, ENSG00000263017, CSGALNACT2-DT, RRN3, AC021422.1, KNL1, AVEN, INSIG1, KLK15, ENSG00000257252, ENSG00000271349, PQBP1, ENSG00000257658, ZNF761, CD82-AS1, DAP3, ASCL2, ENSG00000236255, ENSG00000279591, MCCC2, ZFAND2A, AC006270.1, GBX2, MIR6830, PLEKHS1,
ENSG00000248696, LOC101927690, ENSG00000269469, DYNC1I2, ENSG00000250517, AC092818.1, ENSG00000253997, MLPH, AL732437.1, CENPW, ENSG00000239112, ENSG00000229609, ALG11, PELATON, CCDC50, RN7SL868P, AL359237.1, ADH1A, AC106789.1, USP14, ENSG00000272259, CYP26C1, LOC101927822, RNU7-79P, TTLL11,
DYRK2, SNX29P2, ATOH1, AC012313.7, RNU6-782P, ENSG00000233098, MC1R, ENSG00000264138, STYXL2, LOC105370635, LINC01143, AL392089.1, ENSG00000257159, IGHJ4, TRDJ3, AC010082.1, ENSG00000215154, AL583804.1, CPD, ENSG00000279689, LOC124900533, SH3BGRL, EFCAB10-AS1, MMP7, POPDC1,
CARD16, BCAP31, ENSG00000257288, LINC01686, AL512283.1, ENSG00000250100, LOC105372710, FRAT2, LOC124904795, LOC105371559, SNTG2-AS1, AC005392.1, FBXO36, RNU6-268P, ENTREP1, HNRNPA1, HK1, RNU6-84P, AL121890.5, TLE5, MIR625, AL008729.2, MEX3C, SERTAD3-AS1, ENSG00000237522,
LOC124907998, LOC105370670, RPSAP16, RPL7P12, RNU6-402P, HARS2, ENSG00000236861, AC026979.1, ENSG00000270177, ENSG00000257953, RNF139, ENSG00000249780, HPS6, MAK16, RNU6-988P, OR4D5, AP000781.1, OR51D1, MPDU1, PSMB8-AS1, COPZ1, AC025366.1, LINC02724, SUPT4H1, ELAPOR1,
ENSG00000230184, PTOV1-AS1, KCNMB4, KLF6, HHIPL2, RO60, PIGT, ENSG00000249116, ENSG00000270562, LAMA5, TIMM10, MIR4536-1, MTND1P8, NOS2P3, LOC100130602, LONP2, DCXR-DT, IL4I1, AL035427.1, AC139493.2, RN7SL583P, NIFKP8, PFKFB1, WDR54, SLC26A5,
ENSG00000202216, AC024614.1, CTSC, AC022535.1, ENSG00000280454, AAAS, LPIN2, DNAJA3, ZNF354A, STAG3L3, IGHV3-29, TSACC, ENSG00000281523, ENSG00000224579, ERN2, SLC30A2, CST12P, MSX1, RBM25, AC008760.2, NUDT16-DT, ENSG00000277099, ENSG00000231169, MIR3182, COMP,
ENSG00000271309, RBBP9, LOC100129434, SPSB4, AC103952.1, RHOBTB2, DBN1, SRD5A3-AS1, ENSG00000280233, ALG14, SYK, ENSG00000225914, ENSG00000275103, NAV2, YBX1, ENSG00000224604, AGMAT, ENSG00000275138, ENSG00000256371, HEXA, OR3A1, CYP4F11, APBA3, MIR16-2, SMCHD1,
ENSG00000199415, ENSG00000249747, ENSG00000254543, CDRT15P3, STX10, ENSG00000280196, ENSG00000251433, SCG2, AC007038.2, ORMDL2, ENSG00000237643, CYB561D2, AL355497.2, AC025171.5, NR1H5P, GPR68, AL357033.3, LYRM2, DUS2, KRT36, ENSG00000214975, TRBV16, SLC25A13, CDC34, LIN7C,
ENSG00000232823, ENSG00000271938, ADD3, ENSG00000279509, PIP5K1A, NOL4, ENSG00000237882, AC096669.1, DMC1, IGLV3-27, ENSG00000123870, ENSG00000258104, AL390037.1, TMEM161B, ENSG00000228721, RPL24P6, GALT, TDH, RNU1-84P, ST7L, ELF5, G2E3-AS1, SLC18A1, ENSG00000164616, RN7SL524P,
DIABLO, ENSG00000279021, HOXA10-AS, ZZZ3, LOC644269, TENT2, ENSG00000225398, ENSG00000234928, ENSG00000219891, LOC283299, ZNF236, GRIN2A, AC007326.2, ENSG00000251333, SAT2, MIR2392, ENSG00000273025, LINC02282, DACT2, HCCAT5, RNY3P14, ENSG00000214772, RPL15P20, LOC107985579, ENSG00000249551,
KRI1, MIR124-2HG, ENSG00000235013, RNU2-24P, ENSG00000249741, GOT2P7, CDR2, CCNF, SLC66A2P1, SLC35E4, MIR3199-1, RNA5SP89, SOX2, HLA-DMB, MIR1285-1, AGXT2, AC027601.3, ENSG00000267400, RNU6-394P, MBNL1-AS1, ISL1, LOC101929104, ENSG00000247844, ENSG00000230097, AC006159.1,
ENSG00000279522, ENSG00000271128, DENND1B, PPP2R2A, KRT8P50, SLC11A1, AP005264.3, AC011495.2, SNX10, CHMP7, OR1A1, SLC30A6P1, VWA7, GPAM, ENSG00000235088, MIR103A2, ENSG00000237953, FDPSP3, WBP4, HMGB3P4, SLC25A33, ENSG00000279343, FBXO17, RNU6-968P, ENSG00000257582,
AC016598.1, LINC00937, ANKRD66, ANKRD30BP1, LOC100422497, FDCSP, SLC25A48, AADACL4, ENSG00000256514, CXCL8, MAP3K5, IL1B, NEDD4L, ZNF525, RNA5SP36, MIR1910, ENSG00000233827, SLC7A3, ODF2-AS1, ENSG00000248803, SETD5, AC114877.1, LYZL1, FAM76B, LINC00857,
ENSG00000226243, AL354919.1, RPLP2P4, ENSG00000237021, CCDC32, TAS2R64P, ENSG00000260828, KPRP, PLCE1-AS2, ENSG00000280170, MIR221, ENSG00000245059, LYSMD2, ENSG00000215110, ELMOD1, BX546450.2, TMEM258, AP005131.7, AC074031.1, AHCYP5, RNU4-56P, OIP5, C16orf86, DBF4P2, PPIAP30,
DNAJC12, RN7SL135P, SNORA71E, ENSG00000235994, PILRA, ENSG00000228265, VWA5B1, PON2, ENSG00000269966, ENSG00000256643, PRELID3A, DEFA8P, ENSG00000253225, RNU6-1305P, ENSG00000265293, ENSG00000220925, ENSG00000266527, TRPC7, LOC105370024, IMPG1, UBE2D4, ZBTB20-AS1, ENSG00000272752, KLRC2, PIH1D2,
ENSG00000227009, CALHM6, PDPN, ENSG00000130201, RAD23A, ENSG00000259712, ENSG00000164393, RN7SL666P, HNRNPA3P16, FIBIN, AC012531.1, GRIFIN, AC112721.2, ENSG00000229016, SNORD117, ENSG00000227376, ADRA1A, LOC124900455, PAICS, AP001922.2, ANKRD65, HK3, CDC42EP5, EP300, ENSG00000241673,
ABRAXAS1P1, FHDC1, ENSG00000272897, AAGAB, RNU6-729P, H3P17, RPL23AP31, PUDP, ENSG00000283396, ENSG00000215493, YRDCP2, LINC02563, IGHE, AC011525.1, SMAD5, ENSG00000231996, ZNF501, ZNF492, ZNF892, SLC71A2, PTPRO, H3-3A, CCDC80, ENSG00000255309, ERAL1,
ENSG00000279628, ENSG00000256627, AL138895.1, AC034102.6, ICE2, RPL7AP53, CASP10, NTRK3, MARCKSL1, ENSG00000223866, SPINT3, ENSG00000230204, TCEAL8, ENSG00000227644, AL139393.2, UBE2S, MBTD1, CCDC88A, AP002478.2, MIR6715A, CARD19, ZNF174, PER2, LINC03009, POFUT3,
ENSG00000236862, SKAP1-AS2, GCKR, CETP, AIMP2, SNORA49, HAFML, LOC124903670, ARK2N, INHBE, MTMR2, MAPK13, MIR4789, AL512488.1, ANXA5, RNU6-229P, AC116651.1, HMGN4, MICALL1, LINC01494, ENSG00000230061, MIR559, ENSG00000251396, RNU4-75P, C3orf52,
ENSG00000230024, WBP11, RDH16, ENSG00000227358, PDZRN4, RPS28, FPR1, ENSG00000260565, ENSG00000272170, NNAT, PLCL1, LOC124902477, PLCB3, HSPBAP1P1, ENSG00000229386, ZNF440, AC020558.2, PLEKHF1, TAPBP, AC137936.1, TRAV20, HOXC12, CZIB, CREB3L4, ENSG00000253971,
TMEM82, LINC02721, LINC01487, ENSG00000253667, RN7SL283P, AC005625.1, ENSG00000180172, MIR1273C, ACOT11, ENSG00000237349, ENSG00000265614, UTS2B, RPL6P18, KDM4A, NRIP2, ENSG00000256763, PPP1R13B, PET117, PRSS29P, SLC15A4, AC022929.2, THSD4, LOC124903387, CDIP1, RNA5SP362,
NCK2, ENSG00000275437, MAP3K6, REN, ENSG00000250536, ENSG00000259280, EIF4A1P7, TRBJ1-1, JPT2, GPATCH11, ENSG00000240036, SYCP3, NRN1L, ENSG00000278928, ENSG00000248745, HMSD, ABCC1, LOC100507384, ENSG00000259425, SESN2, NRXN2, SULT1B1, MIR378E, SHPK, ZNF683,
ANKUB1, AL160290.1, AC068112.1, FNDC3B, GPR180, ENSG00000235629, RLF, ENSG00000268222, AC131235.3, ENSG00000282943, TRIM68, IGHD1-14, ENSG00000228536, ENSG00000177776, ENTPD5, PRKAR1B-AS1, ENSG00000250331, TAF6, RNU6-1044P, AC090617.1, AC087752.3, ENSG00000256206, LINC01016, ENSG00000241383, FZR1,
ENSG00000281133, ENSG00000235912, MANSC4, RPL17P12, H4C16, NAP1L1, MIR410, ENSG00000279863, ZSCAN5B, ENSG00000242411, ENSG00000230833, CALCB, AL135878.1, RPL36AP48, OTUD1, RN7SKP260, ENSG00000236327, USP44, NACA, RACK1P1, KCTD15, KANK1-AS1, ENSG00000280429, KIAA0408, AC087521.1,
ZNF570, FZD4-DT, PRDM4-AS1, CYB5D1, SLC2A12, PCNA, ENSG00000248406, AL683807.2, ENSG00000270332, TAS2R40, MRPL49P1, LINC00846, PCDHB7, TOR1B, ENSG00000280104, CCDC163, AC005100.1, FAM230I, LINC02766, CHST9, AC021491.4, PLCH1, LOC124906380, PEX5L, S100B,
AC087241.4, LOC124904039, TNKS, ENSG00000229331, CATSPERB, ENSG00000226213, ENSG00000253924, ENSG00000257878, CPB2-AS1, ENSG00000252284, AL157392.4, LINC02840, TWSG1-DT, ENSG00000204422, ENSG00000268750, AC093810.1, CCDC28A, ENSG00000232136, ENSG00000272446, AL162386.2, RPS26P24, COMMD7, ACTG1P24, LGALS4, ENSG00000280110,
ENSG00000235876, MIR574, ENSG00000279524, PKP3, EFCAB5, LINC00968, AC006449.1, GTF3C2, Z95114.4, SCNN1B, EXTL3-AS1, AL359921.1, AL590787.1, ZNF8-ERVK3-1, ENSG00000273272, RNU6-67P, ENSG00000258774, LOC124900201, CDC40, RNU6-851P, ENSG00000249820, UCP2, ENSG00000236257, AL603832.1, LINC02582,
MTATP6P4, ENSG00000270093, AC020661.2, DDX41, SNORD19, AP005899.1, ENSG00000279697, LRRC63, MIR215, SLC25A30, AC136475.2, ENSG00000255508, CYP3A137P, EFCAB8, MRPS35, RNU7-200P, MARK2P10, VAMP5, BNIP3, SEC1P, SYPL1P1, ENSG00000270495, SH3GLB1, ENSG00000227038, BTBD3-AS1,
ENSG00000229122, AC007495.1, ENSG00000266561, ZSCAN20, ZNF232, RPL11P2, BBOX1-AS1, SNRPA, ENSG00000274414, AL391645.1, ENSG00000224142, RIPOR1, ALG1L10P, AL353152.1, ENSG00000238220, TAS1R2, ENSG00000227118, AC087623.3, ENSG00000254590, ENSG00000205018, EFNA1, AC138393.3, APH1B, RNU6-805P, ENSG00000267022,
IGLL3P, ENSG00000273299, RN7SL408P, ENSG00000220960, ENSG00000278404, HEXB, ENSG00000260521, DCAF10, ENSG00000230637, AC104123.1, AP005482.3, ADH6, CBR1, MCM3, DUSP7, MIR4302, FBLP1, MIR6768, ZNF473CR, CACNB1, RPS15AP30, ENSG00000266913, ENSG00000256030, ALDH4A1, TRMT13,
NDUFV2-AS1, AC243960.1, NLRC5, RPS2P36, AL034349.1, ENSG00000217776, ENSG00000270754, LOC124900609, AKAP1-DT, CSNK1D, TMEM222, LINC01310, LRP2, TMF1, ENSG00000227163, ENSG00000244556, ENSG00000234502, S100A9, STX16-NPEPL1, RN7SKP179, TTC1, ATP5PBP8, TNFSF15, ENSG00000259609, MIR4435-2,
PHEX, POMK, ENSG00000270761, ENSG00000203387, RNU7-57P, FAAH, LOC105378289, TMEM71, ATP7A, SLC4A2, LCA5L, LOC124900196, RNU6-553P, AC103858.2, AC007637.1, ENSG00000237418, HEBP1, ENSG00000274527, ENSG00000241913, HLA-G, H3C6, AC136475.4, MTND5P33, RN7SL556P, ZNF839,
CCDC154, LOC124900469, RNU6-1267P, MIR16-1, NAA16, ADAMTS18, NR4A3, SELENOO, LIAT1, ENSG00000278275, HAND2-AS1, WDR87, VPS54, UBR2, ENSG00000238837, ENSG00000279778, OR10D3, TRAV22, RNU6-291P, LINC00184, TMA7, AC072062.1, OOEP-AS1, GALK1, ENSG00000234703,
ENSG00000253784, ENSG00000278902, CLDN12, AC244453.3, RPS4XP21, AC091153.4, AC069234.3, RPL7AP67, LINC03015, NPR3, ENSG00000233673, RPL34P28, MIR186, TRBV5-6, AL137784.2, ENSG00000230323, ARID1A, AC087749.2, NUP153, HOXA4, JTB-DT, ABCD3, KANSL1, ENSG00000224032, GRWD1,
ZNF684, NAA50P2, ENSG00000230457, KRT18P63, RNU6-331P, IGSF10, CHD6, PELP1, SOX21, OCIAD1, ZMAT4, PMF1-BGLAP, RN7SL44P, STPG1, FAM133A, TANC2, MIR3920, AC108058.1, ENSG00000145391, CAMK2B, MTND2P20, EARS2, ENSG00000249562, SKOR1-AS1, AC092652.2,
PTPRD-AS1, C3orf36, AC009118.1, CMAS, RNU6-571P, ENSG00000233243, CDC37, RNA5SP467, ENSG00000270890, RPL31P46, ENSG00000226944, RUSF1, FER1L5, LOC105370791, ENSG00000226301, TMEM121, AC020908.3, ENSG00000250560, RPL10AP7, ENSG00000242816, RPL17P1, IKZF1, MPV17L2P1, ENSG00000226900, DCDC2C,
CD276, AL031598.1, ENSG00000279205, ENSG00000281137, LOC107984377, IL5, AOAH-IT1, MIR3147, RPL21P19, ENSG00000232855, GALNTL6, AC060766.4, AL117378.2, GPR37L1, SPNS1, TCF4-AS1, ENSG00000206145, ENSG00000277465, RNU4-53P, BICDL1, AP000757.2, AC090539.1, ENSG00000249140, ENSG00000248351, PDE4DIPP6,
ZSWIM4, ENSG00000215158, KMT2A, AC008758.2, ENSG00000228274, FASTKD2, ENSG00000267691, LOC100419512, C1orf35, LINC02328, AC106744.1, TXNRD3NB-1, TMEM236, ENSG00000251569, ENSG00000230482, LOC105373100, BDH1, LOC124900470, OR10AF1P, AC009878.1, LINC01128, AMOT, PLCD1, ENSG00000283219, ENSG00000223849,
MIR320A, SELENOW, TSFM, AC000403.1, KIAA2012, TGFA, ENSG00000199730, ENSG00000253234, GCNT3, TSC2, DLG3, AC011601.1, AGO1, ECM1P1, PSMD4, HPRT1, ENSG00000235910, KRT18P24, RNF32-AS1, RPL8, CIMAP1C, PAQR6, RNF181, TSNAX-DT, WHAMMP4,
RNA5SP120, KMT5AP2, SIRPG, OTOP2, ENSG00000232241, AGGF1, LOC105372424, ENSG00000233891, RFNG, AC138028.3, RNU6-853P, RPL41, ENSG00000259171, CST1, MMP12, FAF1, COQ10A, FAM131B, AC016251.1, AL135910.1, ENSG00000257389, MIR1197, FZD1, IFI6, BRAF,
NDFIP1, EEF1A1P25, ZFP69, RNU6-126P, AC015631.1, AC048344.4, RPS27AP19, ADAM7-AS2, VSTM2B, SPG21, TAPT1, AL807740.1, SACM1L, TMED8, SERBP1, MIR219A2HG, AL356414.1, LINC00665, ENSG00000281332, LCN10, RPL21P65, ZRSR2P1, UBE2Q2P6, FAM114A2, PSMD7,
CEL, NETO1, ENSG00000280991, RPL18P8, ADGRL2, AC133539.1, NOS2P4, REX1BD, TLL1, CCND2-AS1, URGCP, SLC22A24, ENSG00000230658, TUBAP10, ENSG00000253720, ENSG00000277227, AC022146.2, TTLL4, TMBIM6, PARLP1, LINC01285, COX5BP8, ENSG00000235181, MED15P5, SUCNR1,
RN7SL181P, ANP32E, SF3A3, PSMA1, ENSG00000217686, ENSG00000259595, ENSG00000227288, TEAD4, ENSG00000283251, COX7C, OBSCN-AS1, AC246680.1, NMRAL2P, ADPGK, RPS4XP8, AC073987.1, ENSG00000141858, LINC01844, ENSG00000255552, PCDHGA11, MIR5681B, HK2, C1orf116, DDHD2, BCL2L2,
MIR372, RNU6-336P, ZNF514, ENSG00000237821, DNAJB7, AC019131.2, PPP1R1C, TIGIT, MIR4714, CDKL2, ENSG00000258740, ANKRD40, RGMA, ENSG00000272994, AC007375.3, KLF3, HAVCR1, OR5BC1P, LINC02069, CHMP4B, IFI35, TRAM2-AS1, TTC27, MIR885, SERPINI1,
IKBKB-DT, HAP1, ENSG00000213091, ENSG00000259781, RBMS3-AS3, ENSG00000253242, TMEM176B, PYDC2, AC090398.1, ENSG00000270258, AC023632.6, FAM227A, VNN3P, ENSG00000267778, RNF227, SNORD84, CDKN1C, SLC35F2, IGLV3-12, RALGAPB, DPEP1, RPL7AP50, GLB1L3, CDHR2, AL442125.1,
SLFN12, ATP2B2, ENSG00000275785, CAMK2N2, ENSG00000273908, ENSG00000270960, FOXB2, NUFIP2, RNU6ATAC39P, SLC1A7, AL162431.1, RAD51B, TUBAP11, CD83P1, AP005329.3, ENSG00000278988, VTRNA2-1, PYM1, LOC100288073, RNU6-121P, ADAM19, KDM5D, ENSG00000219491, H2BC26, TRAM2,
ARRDC3-AS1, CCDC30, ZXDB, ZNF423, MMEL1-AS1, LINC01013, C1R, AC073842.2, REST, AC009120.4, LOC105371335, AL365330.1, AC068722.2, GYPA, WDR62, PRICKLE3, HSF4, LINC00934, ENSG00000272601, MAP3K10, AL359694.2, TRAJ21, RNU6-1028P, ENSG00000267370, USP16,
MTND5P3, ENSG00000279502, MIR8086, LINC01613, ENSG00000268892, MIR617, LINC01003, ENSG00000241295, CAPN9-AS1, MIR561, ENSG00000237879, HSPB1, UBASH3A, AL162497.1, TUBGCP4, RNU6-530P, CLIP4, ATP7B, HAO2-IT1, LYZL4, EXOSC8, MYOM3, PACRG-AS3, ENSG00000201428, ENSG00000273637,
CERS1, AC091544.5, MIR99A, DTD1-AS1, LOC100420066, CDCA4P1, TAS2R46, CCDC188, ENSG00000240216, UBE2J2, DHX30, TMPRSS4, IL1RAP, ENSG00000225155, AGAP2-AS1, MYADML2, TAF9, ENSG00000227227, ENSG00000274606, ENSG00000280318, SDF2, PSMD6, SNORD114-18, AC106028.4, ENSG00000267604,
RPS7P9, ENSG00000245156, ENSG00000224728, AC011603.3, ENSG00000235020, ZNF730, AC005225.3, CNOT2, IQANK1, FOLH1, BEX5, PHOX2A, AC008878.3, AC006148.1, SNORA2B, KDF1, RNU6-391P, SNX2, RNU6-703P, DCAF16, AC012404.2, ENSG00000230661, IMP4, GPRASP3, HM13-AS1,
UGT1A10, RNU6-944P, AC103858.1, ENSG00000239408, LINC00606, MDK, RNU6-1013P, ENSG00000236017, ENSG00000227492, LOC101929372, NPM1, MASTL, ENSG00000206120, PDIK1L, NOM1, ECPAS, FNDC4, CPT1A, AP001266.2, HPX, GRIA1, KIAA1549, AC145207.2, ENSG00000167459, ENSG00000269519,
ISY1-RAB43, NPIPB8, SPMIP11, TEX26-AS1, ENSG00000273654, DGKQ, GADD45GIP1, STMN2, CKAP4, AC011373.1, RBM10, ENSG00000255094, MT-RNR1, ABCA17P, ZCCHC7, ENPP7P4, GVQW3, ARFGAP3, LINC01964, ENSG00000232518, PDZD9, SLC25A23, NALT1, LINC00454, ENSG00000227953,
SNORA36B, ITGAE, AIDAP2, IL1R2, CCNY, TNFSF14, STAB2, RPL34P13, GALNT17, LINC01885, NR2F6, LINC02352, AC009108.3, PRR11, LINC01738, ENSG00000261487, PRR25, ENSG00000249934, TMEM117, ENSG00000267506, ENSG00000272927, ANKRD6, RNU6-398P, GKN2, AC011379.1,
ENSG00000229389, ENSG00000269054, ENSG00000242970, CCDC142, SNORD112, LINC02756, ENSG00000226024, ENSG00000267282, ENSG00000259346, AC078777.1, AL359752.1, POLR3H, PTGFR, PIK3AP1, SLC25A26, PKIA-AS1, AC124276.1, ENSG00000248925, ISYNA1, ENSG00000268243, LINC02418, ZNF264, PPP2R5A, AC021860.1, ZNF445,
GRM6, ADGRF3, LUADT1, DACT1, BMP2, FHIP2B, MT-TL2, PPP1R11P2, ENSG00000276229, TXNRD2, EIF2S3, MTCO1P11, RNA5SP330, MUCL1, MIR4292, FAM95C, LOC112268252, NOTCH1, PLEKHO2, MTND2P2, CFAP69, DMTF1, ENSG00000237234, LOC102724700, GIPC2,
CNGA1, RN7SL371P, SLC22A14, H3P42, ENSG00000236960, PLEKHJ1, RPL19P2, ENSG00000236848, LOC124904151, SNX27, RAD21-AS1, MIR635, ENSG00000233996, PICK1, STIMATE, NEU4, ZNF655, UBE2C, AC138058.1, CADM4, ENSG00000236429, GAR1, TRBV12-2, FAM20C, AC073848.1,
CTRB1, FBXO46, HAO1, PLEKHG4B, TREM1, PPME1, DNAH6, KRT75, MAPK6-DT, CHD7, CDK5RAP1, FAM234B, NDRG4, CIRSR, INPP5E, TRIM74, DHCR7-DT, PGBD4, ENSG00000177803, SPINK4, SNORD2, TEFM, ENSG00000279379, TARS2, EFR3A,
RNA5SP447, SP140L, BBLNP1, YRDCP1, OSGEP, LRIF1, ENSG00000227133, TMEM259, TLR3, BHLHE22-AS1, CNTNAP4, ENSG00000261437, RPL26P32, LINC02288, LINC02516, RN7SKP259, C1orf53, AL050338.1, GEM, PPP1R3B, IGLV2-33, AP004550.1, USP6NL-AS1, AC005391.1, RFX1,
GMFB, ENSG00000258694, DTNA, INMT, AL359532.1, SNORA80E, PODXL2, GC, ENSG00000215023, EPHB3, CYB5A, LOC100420981, RNU6-244P, EIF5A2, LINC00311, BCHE, AC022001.3, PSD3-AS1, MIR4774, RASGRP4, LINC01653, MBTPS2, RNA5SP249, MIR3155A, LOC124902045,
LOC124900243, LYPD8, MRPS23, AL157813.1, H2AC4, RBBP4, HMBS, RNA5SP44, AL034374.1, ENSG00000203362, C17orf113, SULT4A1, AP1B1P2, AP003025.1, CHMP4A, TMEM60, AL355076.2, COX20, ENSG00000236281, AC145124.1, AL592164.1, NDUFAF1, GDF2, AC011330.2, AC016747.3

Factor: FOXA2 (forkhead box A2)
